Organism: Rattus norvegicus
Source: Reactome, Enrichment Map gene sets
Note: members projected from human orthologs

Genes (18):
Gpc5, Idua, Gpc6, Sdc1, Hpse2, Hpse, Naglu, Cts7l2, Gpc2, Agrn, Sdc2, Gpc4, Ids, Gpc1, Sdc3, Sgsh, Sdc4, Gpc3

Pathway: HS-GAG degradation
Identifier: 10186057
